sodium,bicarbonate:chloride antiporter activity
Homo sapiens, Gene Ontology annotations

Enables the transfer of a solute or solutes from one side of a membrane to the other according to the reaction chloride(in) + 2 hydrogencarbonate(out) + Na+(out) = chloride(out) + 2 hydrogencarbonate(in) + Na+(in).

Identifier: GO:0140892
Synonyms: sodium,hydrogencarbonate:chloride antiporter activity; sodium-dependent chloride/bicarbonate exchanger activity
Parent terms: is a sodium ion transmembrane transporter activity; is a metal cation:monoatomic cation antiporter activity; is a chloride:bicarbonate antiporter activity
Aspect: molecular function
Evidence codes: IBA biological aspect of ancestor; IDA direct assay; IEA electronic annotation

Genes annotated directly (3):
- SLC4A9 (solute carrier family 4 member 9): enables, IEA
- SLC4A10 (solute carrier family 4 member 10): enables, IBA; IEA
- SLC4A8 (solute carrier family 4 member 8): enables, IDA PMID:11133997; IDA PMID:18577713; IBA; IEA
